SUPM2
Homo sapiens, Harmonizome dataset DepMap CRISPR Gene Dependency

Anaplastic Large-Cell Lymphoma ALK Positive cell line (Cancer Dependency Map)

Link: https://depmap.org/portal/cell_line/ACH-000226
Set type: cell line
Association: gene-cell line associations by sensitivity of cell line to gene knockdown
Measurement: relative cell proliferation

Genes (451):
BATF3, SUV39H1, ACVR1C, C2CD3, PTPN2, FOXB2, POU3F3, CEP63, CRYM, FADS3, SBNO2, AVPR1B, SLC22A12, PRAF2, CTSE, SLC30A10, SLC29A1, LAMA4, LYSMD2, ZNF736, LCE3D, SSTR4, BTC, C14orf180, ITPA,
LAD1, IGFBP7, ADRA2B, FREY1, RHEX, STAT3, FAM162B, SP110, WDR13, SHISA9, CEP57, C8orf34, FAM229B, GNA11, API5, OPHN1, FCAMR, ZNF680, KRTAP13-1, RORC, NHLH2, ARID3C, PEPD, FCMR, PIAS4,
SPATA31A3, SERTAD4, SPAG17, RTL3, ALKAL1, HTRA2, ELAVL4, VSTM4, PGM5, GARIN3, FSIP1, ARHGAP22, OR11H6, GARIN4, ATG14, CRIPT, ZCCHC10, PDE3A, CXCL6, BSG, FAM120C, STAG1, MARCHF8, TIPE3, ADORA1,
NPAP1, DNAJC22, KANK3, ZDHHC17, ADCY1, KRTAP13-4, NOVA2, MMP28, MTX2, DKKL1, GCLC, ASB3, CHGB, ALAS1, PURB, RBMS2, ASB17, PSMB8, CRB2, FCHO1, ZNF699, AAR2, ZNF679, IKZF1, PRB2,
DMAC2, APBA2, RNF186, FKRP, FOLH1, SFMBT2, WDR44, ZWILCH, C1orf116, GABRB3, DUSP22, IRF4, GLS, FAM13C, POLDIP3, BMP15, UGT2B7, STT3B, BICC1, PTPN1, FRA10AC1, PROS1, CR1L, ABTB2, HTR2A,
ZC3HC1, CHIA, CDCA2, ACBD4, KHSRP, SNCB, ATG9A, OR5K4, PHGR1, OR4D11, ZDHHC5, NDN, SLC2A10, TMEM63C, CFAP126, NYNRIN, IER5, RIMBP2, AP4S1, NKX6-1, TSPAN14, SLC6A2, MDC1, TDP2, TREX1,
KRTAP19-5, ALAD, ZNF296, HINT2, SIN3B, TRIM40, ACP3, NID2, YWHAH, NUMBL, ZC3H15, CLPB, ACTL9, C5orf34, SLC6A8, GRIA1, DYDC2, CPA3, FBXL19, EPHB1, ZNF479, VAMP8, COL11A1, SET, BMP4,
AP3S1, PCSK1N, BAG4, MDM4, DLX4, C19orf67, DBX2, ACTL7B, HAX1, HMBS, LY9, ANKFN1, MDK, ANXA8L1, OR13C4, KCNMB4, MVB12A, SPDYE4, C2CD5, USB1, BLOC1S5, NUPR2, LRRC25, KLHL33, HOXC12,
MIGA2, PPCDC, ADAMTS20, NOTCH4, CWH43, TBC1D31, GAGE12H, CIP2A, HAND1, XPO4, PTF1A, MTHFD2, KIAA1671, DBP, SHMT2, PRRT1, CD34, TRIP6, H1-7, MTCH2, PSMF1, PRR15, STRA8, OR5D16, ABHD17A,
G6PD, MUL1, ZNF727, TRIP4, ECT2L, UBXN1, OPRK1, UNC13B, CPOX, RB1CC1, TNRC18, ONECUT1, ZBED2, PAG1, LCE4A, SLC24A3, FTMT, CYP7B1, CNOT12, TRPM1, IMPACT, METTL8, IFI27L2, COX4I2, MYB,
RSPH4A, SLC71A1, SYT6, XAGE3, ABRAXAS1, CPVL, ZNF468, MSL2, SLC35C1, SOS1, USP1, DEPP1, NUCKS1, FOXL2NB, NICN1, EPB41L5, CEP135, LKAAEAR1, SLC6A20, LDLR, SRRD, ZC3H12B, CEP120, OR13F1, DHRS4L2,
PDSS1, TBX1, FYB2, RFFL, OR4E2, LGSN, GPR6, YJEFN3, KRT27, ZNF580, PRADC1, SPMIP9, SREK1IP1, ZNF599, ARHGAP23, FABP1, GOLGA8M, ZBTB1, TIAL1, GPR15, PPM1E, NEURL2, SAXO5, CCND3, RFX6,
SLC50A1, MAMSTR, CNNM3, OR51G2, LAMC3, C5orf52, DMKN, MARCHF11, VCAM1, DUOX2, GDF2, PLTP, SEPTIN14, BHLHA15, NME6, NT5C3B, SLC26A9, GAB2, PSME2, KRT76, SPATC1, NUAK2, CITED4, IL36A, SDHA,
KCNK16, DTD2, FKBPL, DUSP23, ATMIN, LCE3C, JUNB, LYPD4, CFDP1, OR4C12, ADRA1B, BCL2L11, FRMPD2, KCNC4, CDIN1, KRTAP13-3, MUC16, HLA-C, ATP5MGL, ATAD3B, ARL13B, NPBWR1, REV1, GALNT4, ELK1,
ZNHIT1, NPM3, PCDHGA7, LIN7A, BTG2, RFPL2, H2BC7, PPIG, BIN1, RBM18, MTX1, PTPN7, RBP1, KLK11, PRUNE1, RALGAPB, GEN1, SPINK4, RIPPLY2, PRAM1, PCNP, MSC, DPT, FAAP24, SCAF4,
UBE2Z, TASP1, PAX6, SLC7A1, FLCN, SMIM2, SOWAHA, USP24, NOS1, IGFBP5, USP27X, TMOD2, RMDN3, TMEM98, ANKRD52, COQ7, PEF1, CCN2, MT1A, CDC42BPG, TMEM41B, KCTD2, USF2, C11orf91, AMER3,
MAGEH1, GSDMA, GOLGB1, GRIK1, POTEC, SDC3, HTT, IGLON5, TADA1, TIMM8A, UBA6, FOXK1, ZNF414, BACH1, ZRANB2, HS3ST3B1, KNTC1, DHODH, TMEM97, ADRM1, PSPN, SH2D5, CHKA, CADM2, AK2,
YME1L1, DHRS2, ZFP36, ATP1B3, CDK5R2, POLE3, MTHFD1, ZNF208, TRMT1L, RNASEH2B, SNURF, SMR3A, SLURP1, PCDHB7, SLC7A5, LAMB3, HEATR3, KLK9, ITPK1, CST5, SPNS3, UBE3A, MRGPRX2, SDHAF2, PCDHAC2,
KCNH5
